Factor: Ahr (aryl-hydrocarbon receptor)
Species: Mus musculus
Database: ChIP-Atlas target genes
Method: ChIP-seq peaks within 1 kb of the transcription start site, averaged over public experiments; at most 1,000 genes are listed

Genes ranked by mean peak score (1000):
Slc39a10, Gpr137, Bad, Cyp1b1, Asmt, Ccno, BC029722, Ddx17, Ropn1l, Pik3r3, Srsf10, Gas2l3, Ywhag, Hnrnpa2b1, Cbx3, Maff, Gmnn, Rpl22, Birc6, Lpp, Tut1, Cyp1a1, Susd6, Coil, Slc25a46,
Cep295, Cnpy3, Eif3b, Scaf11, Noxo1, Gfer, Zfp954, Zc3h10, Socs1, Yif1b, Larp4, Tfrc, Nfe2l2, Slc2a6, Plscr2, Aldh18a1, Sdad1, Psmc2, Synj2, Cdip1, Zfp511, Tubgcp2, Nadk, Prkd2, Tm7sf2,
Dagla, Zfp672, Ap5b1, Nme1, Pes1, Pomp, Eprs1, Gtf2ird2, Rad51ap1, Ferry3, Hsph1, Tnfrsf8, Aldh3a2, Oasl1, Prr3, Gnl1, Cdc14a, Abcb8, Caprin2, Ip6k1, Chd1l, Usp36, Actr3, Nomo1, Csde1,
Max, Ncf4, Srcap, Nisch, Ccdc50, Nrf1, Gnb4, Kmt5b, Trappc10, Mrpl54, Sde2, Dcaf4, Septin7, Lrrc58, Ing3, Antxr2, Ninj1, Map3k8, Atad1, Impact, Asap1, Cd96, Ccnl1, Sspn, Mlkl,
Rtkn, BC048403, Dynlt2a2, Dynlt2a3, Atp6v0d1, Ist1, Rhbdd3, Ewsr1, Mpp2, Net1, Tcte3, Zfp772, Ppp3r1, Eif5a, Izumo1r, Dph6, Donson, Ermardl1, Ermardl2, Polr2k, Ermard, Yars1, S100pbp, Ppp4r3a, Nop10,
Sfxn2, Arl3, Golga7, Dpy19l3, Pmm1, Psmb2, Psmd5, Sertad2, Mtbp, Mrpl13, Dctn6, Nqo1, Dpep2, Agtpbp1, Crebrf, Nudt18, Epc2, Fas, Ccny, Tlr6, Ric8a, Bet1l, Ssbp2, Cox20, Trap1,
Opa3, Ecsit, Rassf1, Rgs1, Yy1, Thap7, Scpep1, Hilpda, Pole4, Klhl9, Slc9a9, Armc9, Btbd8, St8sia1, Zfat, Abhd17c, Eed, Bbs12, Abhd16a, Ahrr, Lin54, Trir, Arrb1, Rigi, Stx4a,
Btrc, Slc1a4, Dot1l, Cmtm7, Upf3a, Spred1, Rnf43, Map9, Ache, Il16, Vdac1, Stau1, Coa4, Rpl22l1, Csnk1a1, Eif5, H13, Lrrc61, Birc3, Irf2bp2, Tmem125, Ints6, Crbn, Gtpbp1, Dhrs11,
Pigx, Cep19, Rsbn1, Zfp28, B230307C23Rik, Skic8, Nfkbiz, Inpp5d, Spop, Tepsin, Ndufaf8, Zbtb25, Zbtb1, Cetn4, Fermt3, Auh, Clk4, BC049762, Ddx56, Ran, Zfp397, Tpst2, Trip12, Fbxo36, Zkscan8,
Lpin1, Med21, Smyd4, Rpa1, Zfp180, Arhgap45, Lbr, Gpr160, Gtf3c4, Ddx31, Arglu1, Iba57, Tiparp, Gtf2e2, Vapb, Bmp2k, Galnt10, Tvp23b, Tomm6, Ube2o, Kdsr, Kdm3a, Clba1, Klf13, Dhrs7,
Susd1, Alkbh5, Tpd52, Gpr19, Gmeb1, Dab2, Atp5f1d, Maf, Paxip1, Immt, Enc1, B3galnt2, Bbs5, Kctd9, Cdca2, Pja1, Glcci1, Wdr36, Hagh, Fahd1, Lonp1, Catsperd, Arfgap2, Map2k7, Pgap1,
Washc1, Tmem39b, Agfg2, Tmem123, Itgb7, Akap1, Arsg, Rrm2b, Sf3b1, Ube2j1, Hmgxb3, Dtnb, Hsp90ab1, Dpf2, Twnk, Mrpl43, Ubb, Bbc3, Tes, Hectd3, Hspa14, Cdnf, Hdac4, Xpo6, Aftph,
Mmaa, Ube2d2a, Ptges3, Tmem65, Slc25a25, Taf9, Rad17, Ak6, Zfp292, Gpr132, Vps26b, Ncapd3, Trmt61a, Slc16a6, Acap1, Egr2, Gde1, Marchf7, Myo1c, Nsg2, Zfp263, Pnpla8, Slc9a2, Sec63, Dbt,
Ect2, Spdya, Rabgap1l, Dpf1, Tti2, G3bp2, Champ1, Gdi2, Reep5, Pigm, Asxl1, Adprs, Eid1, Hapstr1, Rab6a, Aurkaip1, Sinhcaf, Gabarap, Ciao2b, Cdc34, Xpo7, Rell2, Hdac3, Gm45927, Clk2,
Hnrnpul1, Acp5, Pdzd11, Kif4, Gas2, Samd1, Ndufc2, Rev1, Stam, Clybl, Nmt2, Oxct1, Chchd1, Urod, Foxo3, Zfp524, Fiz1, Zbtb7a, Lrrc42, Ift25, Wac, Cdc50a, Zfp687, Cep350, Slc66a3,
Sf3a2, Plekhj1, Prpf40a, Arl6ip6, Gar1, Tmem170b, Sdhaf2, Cpsf7, Nudt15, Tpt1, Cars2, Gtpbp6, Ahcyl1, Ola1, Dut, Pold2, Galnt11, Vmn2r4, Srpk2, Ddx41, Zfp746, Lyrm7, Tatdn2, Stard7, Hjurp,
A730008H23Rik, Rpp38, Ssbp1, Cuta, 4921524J17Rik, Apbb1ip, Nudt3, Pgap2, Ccdc30, Slc20a1, Lhx4, Rhobtb1, A930033H14Rik, Scaf8, Cdkn1a, Zmym5, Wdsub1, Fbl, Dnaja3, Mettl8, Dcaf17, Szrd1, Preb, Yipf5, Ipo8,
Tsn, Dhrs7b, Smtnl2, Pmvk, Hipk3, Ipo5, Trdmt1, Txnl1, Ndufv3, Atp23, Tnfrsf10b, Hadh, Brpf3, Rfx7, Itfg2, Vars1, D17H6S56E-5, Tbca, Bclaf1, H2ac19, H2ac18, Mettl23, Zbtb7b, Espn, Tbc1d1,
Coq10a, Cpox, Frat1, Seh1l, Inpp4b, Sars1, Tspyl2, Mideas, Ahcyl2, Nbn, Fancc, Por, Rcc2, Jarid2, Rpl5, Purb, Zfp644, Abhd14a, Mms19, Acsl4, Memo1, Eif4ebp1, Sec24a, Fbxl4, Ube2q1,
Xrcc6, Desi1, Ube2v2, Dock8, Ehd1, Bltp2, Elp6, Smarca4, Ube2e3, Commd9, Rel, Poglut2, Bivm, Pias1, Stat6, Fdft1, Arih2, Rmc1, Asph, Aig1, Hspa4l, Atf6b, Kpnb1, Tmem60, Phtf2,
Ica1, Cdyl2, Socs5, Mrpl34, Abhd8, Mtss1, Tzmp1, Rhoq, Ovca2, Kcnk7, Thoc7, Cd109, Dop1a, 9930012K11Rik, Safb2, Safb, Ttc21a, Pold4, Gorasp1, 2610318N02Rik, Mthfd1, Top1mt, Nfxl1, Atl3, Sart3,
Iscu, Exosc8, Alg5, Zfp13, Fndc10, Hsd17b13, Parp1, Aprt, Uhmk1, Mphosph9, Mtrfr, Tmem243, Slc25a44, Bsg, B3galt4, Vegfa, Ptpn22, Eif2s1, Atp6v1d, Psmb10, Coq2, Ddx10, Myorg, Aarsd1, Orai1,
Ifi30, Lmo7, Slc4a11, Gngt2, Abi3, Slc6a9, Srd5a1, Nsun2, Ppp1r15b, Nup155, Higd1a, Trib3, Lrriq3, Fpgt, Sp2, Nop9, Dhrs1, Vcf2, Sp1, Map2k1, Cytip, Tnfrsf19, Il7r, Trim65, Tent4a,
Cfap126, Pdia3, Catsper2, Stk17b, Stil, Mars1, Rmnd1, Dcph1, Zfp9, Cse1l, Hps6, Eif4g2, Zc3hav1, Eya3, Hspa9, Cyb5r3, Blm, Ndrg1, Tmem38b, Jakmip1, Cyren, Uprt, Efna1, Rubcn, Macir,
Nabp1, Cyp2s1, Zfp36, Chrac1, Samm50, Slc22a5, Bcas2, Terf2, Grsf1, Gapdh, Arhgdib, Mga, Eeig2, Zfp12, Prr14l, Phf7, Bap1, Washc4, Thrap3, Nup98, Usp37, Cnot9, Carm1, Prkag2, Pgrmc1,
Klre1, Fig4, Ankrd55, Stat1, Aldh9a1, Dus2, Ddx28, Dctn1, Atr, 1700065D16Rik, Eif4h, Nme5, Jun, Il21r, Elovl6, Lysmd3, Ska3, Mrpl57, U2af2, Jak2, Zfp438, Man1a2, Ltb, Edrf1, Rmi1,
Hnrnpk, Plcg2, Edc3, Mdm2, Oplah, Ly6e, Fyttd1, Leng8, Commd6, Pla2g12a, Usp45, Glrx3, Smarca2, Retreg2, Cnppd1, Zfp639, Tatdn1, Ndufb9, Dpy19l4, Zbtb4, Ldha, Cisd2, Strbp, Slc6a6, Tspan4,
Polr2l, Got2, Glrx5, Zfp91, Lpxn, Fuca1, Nr6a1, Ankrd28, Mtrr, Fastkd3, Lbh, Katna1, Zfp930, Trim12a, Sh2b3, Rnf145, M6pr, Clns1a, Nqo2, Ulbp1, Ldb1, Gsap, Ypel2, Usp28, Tmem50a,
S100a10, Zfp667, Dusp4, Sec61a2, Sec11a, Hlf, Tsen2, Hspa2, Eif1b, Dennd6b, Fignl1, Arhgap24, Cenpt, Slco3a1, Tcp11l2, C1d, Spty2d1, Oat, Dcps, Adcy3, Zmym1, Fam78a, Ccdc141, Med26, Strip1,
Armc1, Snai3, Selenbp1, Ramac, Zmiz1, Zfp729b, Tasor, Brat1, Leo1, Kdm2a, Eef1a1, Clk3, Il24, Rad23b, Rwdd3, Tpx2, Slc25a22, Asb7, Eif3d, Traf3, Erbin, Pgam1, Rybp, Mnt, Galr1,
Cers6, Ndnf, Cdkl3, Sema4d, Trip4, Csnk1g1, Slc60a2b, Dux, Pars2, Rnf217, Cox10, Phospho1, Rab10, Eno1, Nemp1, Pik3cd, Lmbrd1, Rif1, Kcnn4, Pms2, Aimp2, Csgalnact2, Ralgapa2, Pdcd7, Zfp335,
Ptcd3, Polr1a, Smarcad1, Ahr, Stxbp3, Stag2, Adarb1, Nadk2, Iffo2, Ddx50, Camk2d, Atxn7, Mapk6, Ghitm, Atxn2, Endou, Aqp3, Ube2s, Itpr2, Samd14, Nfkbid, Nsf, Ust, Mpdu1, Usf3,
Tspan3, Calu, Map1s, Gca, Tmco6, Znfx1, Ankrd37, Myl6b, Stim1, Slc39a7, Rxrb, 4833420G17Rik, Ubap1, Gnpnat1, Pdk1, Ppm1a, Rpl35a, Iqcg, Ubl5, Fbxl12, Pank3, Wdr33, Mkrn1, Scaf1, Papola,
Tbc1d15, Map4k1, Strn3, Socs2, Skil, Stom, Ino80d, Prdm4, Arx, Mgat1, Atf7ip, Gmeb2, B3gnt9, Cnn3, Nsun6, Upp2, Acvr1, Mt3, Flvcr1, Retreg1, Hat1, Tfam, Adamts10, 1700025G04Rik, Il1r1,
Wipf3, Rpl3, Rcor3, Cdk6, Abcc4, Zfp606, Slc35d1, Sec14l4, Klf4, Necab3, H4c14, Tlcd4, Nyx, Bmf, Mospd2, Fancb, Dixdc1, Hps3, Ddx21, Washc2, Adh5, Prmt2ip, Sgo1, Ndufa13, Nrn1,
Il2rb, Cd320, Tle1, Yju2, Plec, Lrrc1, Gad2, Ddx20, Btg2, Sod1, Nop16, Higd2a, Dtd2, Pitpnc1, Rbpj, Kcnq5, Srrm2, Top3a, Smcr8, Plau, Erbb3, Tnfaip1, Ift20, Prdx3, Smdt1,
Tcaim, Qdpr, Vkorc1l1, Ddx42, Ccdc47, Klhl25, Tmem154, Mmd, Eloa, Zmym2, Ssr1, Ube2e2, Bod1, Cenpw, Nktr, Slc35a1, Prkab2, Fcor, Tm9sf2, Rnf139, Clint1, Paqr7, Gpr176, Bcl2a1d, Stt3a,
Neurog2, Zfp958, Tln1, Creb3, Nr2c1, Ddhd2, Ap1g1, Ikzf3, Smchd1, Llgl1, Ufsp2, Cfap96, Tbc1d17, Akt1s1, Tor1b, Ccnh, Neurl3, Hivep1, Nek9, Eea1, Or10aa1, Hdac7, Gpank1, Csnk2b, Wdr43,
Tspan33, Mrpl15, Hnrnpf, Rbbp6, Selenoi, Zcchc3, 6820408C15Rik, Sap30, Lactb2, Maco1, Smg7, Dpp4, Pdcd4, Dusp11, Wrn, Purg, Impdh2, Dusp3, Bhlhe40, Dicer1, Tcf4, Mdm4, Fzr1, Wasl, Triobp,
Arrdc3, Mif, Gpn3, Fam216a, Tmem86b, P2rx6, Lrrc74b, Pabpc4, Igfbp4, Ubc, Polg, Rnft1, Naa60, Mllt3, Zfp82, Ppp1r15a, Plekha4, Lrrc70, Cdt1, Taf9b, Pdk3, Otud4, Lrp4, Zbtb37, Numbl
